Organism: Homo sapiens
Source: miEAA, MNDR precursor

microRNAs (21):
hsa-mir-296, hsa-mir-20a, hsa-mir-328, hsa-mir-432, hsa-mir-505, hsa-mir-212, hsa-mir-150, hsa-mir-324, hsa-mir-197, hsa-mir-423, hsa-mir-17, hsa-mir-299, hsa-mir-26a-1, hsa-mir-223, hsa-mir-494, hsa-mir-30d, hsa-mir-519d, hsa-mir-361, hsa-mir-122, hsa-mir-483, hsa-let-7b

microRNA set: Primary biliary cirrhosis
